# actin binding

Organism: Homo sapiens
Source: Harmonizome dataset GO Molecular Function Annotations 2015
Set type: molecular function

Interacting selectively and non-covalently with monomeric or multimeric forms of actin, including actin filaments. (Gene Ontology, GO_0003779)

Genes (376):
PDLIM5, SHROOM3, BCL7B, HDAC6, MYH15, HOOK1, SPTBN5, EPS8L1, FLNA, MYO1E, NOS3, ANLN, OPHN1, FMNL3, SHANK3, DAAM1, CAPG, TNNI3, PALLD, MYO1B, PLS1, ACTR3, FLNB, DIAPH3, MAEA,
SYNE2, INO80, ARPC5, FHOD1, EPB41L3, MED28, MYH4, SPTBN1, PXK, FSCN1, DBNL, LRRK2, CAPZA3, PFN1, LRPPRC, MYO16, ADSS1, MTSS1, TPM4, CNN1, ADD1, NF2, ACTN4, SHROOM4, GCSAM,
FMNL1, ABLIM2, MYL4, TMSB4Y, SPATA32, KLHL2, TNNC1, FSCN2, MYH3, COTL1, TMEM201, CTNNA3, TNS1, ABLIM1, MYPN, MAP1S, SLC4A1, MYH7B, CNN2, MRTFB, JMY, CORO1A, FLII, WAS, MYOT,
EPB41L1, USH1C, FMNL2, SLC6A4, TMOD3, RCSD1, TRPM7, KLHL20, TBC1D21, PACRG, MICAL2, FBXO25, PLS3, RUSC1, VPS18, COBLL1, CORO6, MYBPC1, PPP1R42, ESPN, MYO5C, ENAH, CORO1C, ADD3, SPIRE2,
CAPZA2, MYO6, MLPH, SPTBN2, ACTR2, GMFB, LMOD3, HIP1, CCDC88A, FGD4, DBN1, MYH1, PSTPIP1, ABLIM3, MYO3B, XIRP2, FLNC, CNN3, KPTN, SSH1, ALKBH4, ARPC2, TNNC2, CCR5, MYH2,
TMOD2, LMOD1, ENC1, RP2, TNNT3, TRPV4, S100A4, CAP1, KCNMA1, CLMN, MICAL3, LSP1, PIP, PARVB, ANTXR1, BAIAP2L1, MYH6, SPTBN4, ARPC5L, LRRC10, IQGAP2, MYO19, MYO3A, INF2, MYH8,
TMOD4, NEBL, PPP1R9B, TWF2, MISP, PANX1, PTK2, TPM3, MSRB2, CYFIP1, LMOD2, TPM2, PLEC, SCIN, KLHL27, UXT, WIPF3, EPB41, CFL2, MEFV, VILL, POF1B, KIF18A, SYNPO2, MYL2,
VPS16, WIPF1, EZR, LIMCH1, DIAPH2, TAGLN3, EVL, KLHL17, MICAL1, HIP1R, SPTAN1, CAPZB, WASF2, TWF1, DMD, MYH13, MYO1C, MYO1F, MYO5A, WASF1, MYO7B, FSCN3, PARVA, MYH7, MYLK,
BLOC1S6, MYO5B, MRTFA, UTRN, SYNE1, PPP1R9A, ITGB1, MYH9, VIL1, LIMA1, MYO7A, TBCCD1, SNTA1, TAGLN2, EPS8, SMTN, MYBPC3, VCL, PLEKHH2, INPPL1, KLHL5, MYO18A, SHROOM1, DST, MYO9A,
PHACTR2, PRKN, MYO10, PFN2, TRIOBP, CORO2A, MYO18B, EPB41L2, EMD, DAAM2, FHL3, FMN1, AFAP1, SYNPO, FHOD3, HPCA, PFN3, TNNT2, COBL, MPRIP, NEXN, GC, CTNNAL1, EGFR, TMSB10,
KLHL3, SSH2, AJUBA, CALD1, TMSB4X, FMN2, AQP2, TNNI2, SYNE3, AIF1L, AIF1, ACTN2, CAMK2B, GMFG, ABRA, WASHC1, KLHL4, STK38L, MYO1D, SCNN1A, AVIL, PPP1R18, ACTN1, HOMER2, FXYD5,
MSRB1, DSTN, EPS8L2, SYN1, ARPC1B, MYH11, ADD2, CTNNA2, MARCKS, FRG1, LCP1, NRAP, FKBP15, CXCR4, ITPRID2, MARCKSL1, MYO9B, MYH14, WASL, TNNI1, SPIRE1, SYNPO2L, MSN, SSH3, CAPZA1,
ALDOA, GAS7, ACTN3, MYH10, ARPC3, MYO1A, PICK1, MIB2, MACF1, SNTB2, SORBS1, PHACTR3, CORO1B, PKNOX2, CORO2B, WIPF2, KLHL1, ACTR3B, DMTN, NEB, TULP1, TNS4, ACTR3C, CGN, MYO15A,
ABL1, GIPC1, ANG, MYL3, SNTG1, ARPC1A, WDR1, PHACTR4, CTNNA1, WHAMM, CAP2, SPTA1, MYO1G, GAS2L3, TLN1, MICALL2, TTN, DNASE1, TLN2, CFL1, YWHAH, ERMN, DAG1, PARVG, TAGLN,
DIAPH1, VASP, WASF3, NCALD, XIRP1, SVIL, MYRIP, LASP1, SNTG2, PRKCE, FER, SHROOM2, TPM1, PAWR, SPTB, TMOD1, ABL2, MYOZ2, MTSS2, MYBPC2, RDX, DIXDC1, SNTB1, GSN, PSTPIP2,
PHACTR1

Link: http://amigo.geneontology.org/amigo/term/GO:0003779
